ASH1L (ASH1 like histone lysine methyltransferase)
Homo sapiens, ChEA3 tissue library, colon

Content: genes co-expressed with the factor in samples of this tissue

Co-expressed genes (300):
CHD9 NIPBL BRD10 SETD2 KMT2C BOD1L1 BPTF VPS13D DMXL1 BIRC6 RALGAPA1 MACF1 BLTP1 UBN2 ALMS1 PHF3 TRIP12 SETX RC3H1 VPS13C CEP350 USP34 HERC1 HELZ ZNF460
USP24 BRAF DICER1 ARID2 SCAF8 CRYBG3 SCAF11 MYO9A PURA ZBED6 AKAP9 ZNF652 MED13 ARFGEF1 WDFY3 SMG1 BAZ2B ANKRD17 KMT2A GOLGA4 TRIO DNAJC13 KDM5A BDP1 LATS1
ANKRD12 ARHGAP5 NSD3 RSF1 MGA SYNE2 AKAP11 PRRC2C BRWD3 VWA8 TNRC6B NCOR1 UBR2 MYCBP2 DOCK1 ZNF407 RP11-274B21.1 INO80D PBRM1 UBR4 SPG11 ZNF644 ANKHD1 NF1 MON2
CDC42BPA ATF7IP TRIP11 PRR14L KAT6B FRYL ZNF462 TUT7 USF3 CPLANE1 NCOA2 AFF4 SON MAP3K2 EEA1 ZFC3H1 NBPF19 DMXL2 CHD7 CHD6 PCM1 ARHGEF12 SENP6 TASOR DGKH
TBL1XR1 MYSM1 PARD3 NSD1 SMC5 ERCC6L2 HECTD4 ERBIN UBR5 NHLRC2 MKLN1 STRN RUFY3 NRIP1 LPP NBPF10 ATRX RP11-162G10.1 ZNF782 DIAPH2 PPP1R9A UTRN ZNF292 PPP1R12A WDR7
ZBTB38 JMJD1C NBAS BRWD1 DYNC1H1 RB1CC1 UBE3A RP11-631M6.3 HERC2 N4BP2 SPTBN1 CHD1 DYRK1A MLH3 ZC3H11A MAGI3 SMG1P3 RAB3GAP2 KIAA0232 RALGAPB LCOR VPS13A KAT6A RANBP2 ZNF33A
MBNL1 LTN1 REV1 LRP6 PCF11 ZFYVE16 ZNF236 FGD6 KMT2E NR2C2 ZNF106 ASXL2 LARP1B SLK INVS PTAR1 CCSER2 CCSER1 AFDN LRBA KIF13A KIF1B MAP4K3 SNX13 CENPC
SOS2 KDM4C SMAD4 VPS8 ZNF91 ECPAS PIKFYVE MED13L CLASP1 HIVEP1 ZZZ3 UBR1 ZFYVE26 TULP4 KDM3B BLTP3B RAD50 PARD3B SMG1P4 ARFGEF2 TRIM33 INO80 ARID1B GOLGB1 ROCK2
TAOK1 FBXO30 ATXN7 CDC73 PSD3 CEP290 NBPF14 EPG5 ARHGAP21 MTMR9 SMCHD1 USP47 CHD2 EVI5 PHIP SOS1 AC096949.1 KTN1 SMG1P5 RSBN1 RP11-225N10.3 EIF4G3 TMEM14EP TLK2 GON4L
NSFP1 CH17-472G23.4 LRRTM2 USP25 APC PDS5B AC026348.1 RAPGEF5 CNOT1 IFNK PATJ PCNX1 HIPK3 AHI1 ZNF587B TNRC6A KANSL1 ATAD2B TTC3 LCORL RAPGEF6 XRN1 PPP2R3A EP300 RREB1
EXPH5 ERC1 DENND4A PCLO TP53BP1 VCPIP1 ZNF609 ZMYM4 AHNAK MSH3 PIK3C2A MDN1 NFAT5 TPR ZMYM2 YTHDC2 PRP4K CDK12 INPP4B SECISBP2 CLIP1 GCC2 SECISBP2L SMC6 TMF1
PLCE1 PUM2 HEATR5B SLMAP AGFG1 ZNF776 TASOR2 SMARCA2 PDZD8 SPICE1 ATG2B RABGAP1L CDK13 DMTF1 DOCK5 ZNF780B SMG1P1 EPC2 RBSN STXBP5 EPS15 CSPP1 UTP14C SACK1B ELK4
